Set: Human papillomavirus 109 E1 protein (gene: E1)
Species: Homo sapiens
Database: Enrichr library Virus-Host PPI P-HIPSTer 2020
Set type: human proteins that interact, or are predicted to interact, with a virus or viral protein
Resource: http://phipster.org/

Genes (23):
- ATM (ATM serine/threonine kinase)
- BRCA1 (BRCA1 DNA repair associated)
- ELAVL1 (ELAV like RNA binding protein 1)
- ESR1 (estrogen receptor 1)
- FN1 (fibronectin 1)
- GRB2 (growth factor receptor bound protein 2)
- NPM1 (nucleophosmin 1)
- RB1 (RB transcriptional corepressor 1)
- RBL1 (RB transcriptional corepressor like 1)
- RBL2 (RB transcriptional corepressor like 2)
- SQSTM1 (sequestosome 1)
- SRC (SRC proto-oncogene, non-receptor tyrosine kinase)
- STAT1 (signal transducer and activator of transcription 1)
- STAT3 (signal transducer and activator of transcription 3)
- SUMO1 (small ubiquitin like modifier 1)
- TAP2 (transporter 2, ATP binding cassette subfamily B member)
- TERF1 (telomeric repeat binding factor 1)
- TERF2 (telomeric repeat binding factor 2)
- TK1 (thymidine kinase 1)
- TRIM28 (tripartite motif containing 28)
- UBC (ubiquitin C)
- VCAM1 (vascular cell adhesion molecule 1)
- VCP (valosin containing protein)
